GO term: cellular response to leptin stimulus
Species: Canis lupus familiaris
Database: Gene Ontology annotations
Description: Any process that results in a change in state or activity of a cell (in terms of movement, secretion, enzyme production, gene expression, etc.) as a result of a leptin stimulus. Leptin is a hormone manufactured primarily in the adipocytes of white adipose tissue, and the level of circulating leptin is directly proportional to the total amount of fat in the body. It plays a key role in regulating energy intake and energy expenditure, including appetite and metabolism.
Identifier: GO:0044320
Parent terms: is a cellular response to hormone stimulus; is a response to leptin
Child terms with annotated genes: leptin-mediated signaling pathway (7)
Aspect: biological process
Evidence codes: IEA electronic annotation; ISS sequence or structural similarity

Genes annotated directly (4):
- INHBB (inhibin subunit beta B): involved in, IEA
- LEP (leptin): involved in, IEA; ISS
- NR4A3 (nuclear receptor subfamily 4 group A member 3): involved in, IEA
- STAT3 (signal transducer and activator of transcription 3): involved in, IEA

Further genes annotated to more specific terms (5):
BBS2 BBS4 LEPR MKKS UGCG
